Eastern equine encephalitis virus: curated Gene Ontology annotations
Source: UniProt-GOA
Evidence codes: IDA direct assay; ISS sequence or structural similarity

host cell Golgi apparatus (cellular component, GO:0044177)
- P08768 (Structural polyprotein): located in, ISS

host cell cytoplasm (cellular component, GO:0030430)
- P08768: located in, ISS

host cell endoplasmic reticulum (cellular component, GO:0044165)
- P08768: located in, ISS

host cell nucleus (cellular component, GO:0042025)
- P08768: located in, ISS

host cell plasma membrane (cellular component, GO:0020002)
- P08768: located in, ISS

virion membrane (cellular component, GO:0055036)
- P08768: located in, ISS

symbiont-mediated suppression of host toll-like receptor signaling pathway (biological process, GO:0039722)
- P08768: involved in, ISS

symbiont-mediated suppression of host transcription (biological process, GO:0039653)
- Q66579 (Structural polyprotein): involved in, IDA PMID:17267491

symbiont-mediated suppression of host type I interferon-mediated signaling pathway (biological process, GO:0039502)
- Q66579: involved in, IDA PMID:17267491
